Organism: Homo sapiens
Source: Harmonizome dataset Pathway Commons Protein-Protein Interactions
Set type: interacting protein
Association: protein-protein associations from low-throughput or high-throughput protein-protein interaction data
Measurement: association by data aggregation

Genes (464):
ACACA, ACTB, ACTBL2, AFG3L2, AHCY, AIFM1, ALB, ALDH3A2, ALDH7A1, AMPD1, ARG1, ATG3, ATG4B, ATG7, ATP1A2, ATP5F1A, ATP5F1B, BAG4, BAG5, BCAS2, BCKDHA, BRIX1, C18orf32, C1QBP, C8orf33,
CAD, CALR, CAPN1, CBR3, CBS, CCT2, CDC5L, CHD4, CKB, CLTC, CLTCL1, CNDP2, CNN3, CNOT1, CNOT10, CNOT11, CNOT12, CNOT2, CNOT3, CNOT6L, CNOT7, CNOT8, CNOT9, COA6, COXFA4,
CPSF1, CPSF6, CSTB, CTPS1, CTSA, CUL3, DAP3, DAZAP1, DDB1, DDX1, DDX17, DDX21, DDX24, DDX27, DDX3X, DDX5, DGAT2L7P, DHX15, DHX30, DHX57, DHX9, DKC1, DNAAF4, DNAJA1, DNAJB1,
DNAJC10, DSG1, DSP, DUT, EEF1A1, EEF1A2, EEF1B2, EEF1G, EEF2, EFTUD2, EIF4A1, EIF4H, EIF5, EIF5A, EIF6, ELAVL1, ENO1, ENO2, EWSR1, EXOSC1, EXOSC10, EXOSC2, EXOSC4, EXOSC9, FASN,
FAU, FBL, FBXO6, FLCN, FLNC, FNIP1, FTSJ3, FUS, FXR2, G3BP1, G6PD, GABARAP, GABARAPL2, GALK1, GAPDH, GAR1, GBP2, GFAP, GMPPA, GNL3, GNS, GPC4, GPC6, GPHN, GRSF1,
GRWD1, GSTP1, GTF2I, H1-0, H1-10, H1-2, H2AC4, H2AZ2, H2BC13, H2BC21, H4C6, HACD3, HADHA, HADHB, HAT1, HLA-B, HNF1A, HNF4A, HNRNPA0, HNRNPA1, HNRNPA2B1, HNRNPA3, HNRNPAB, HNRNPC, HNRNPD,
HNRNPDL, HNRNPF, HNRNPH1, HNRNPH2, HNRNPH3, HNRNPK, HNRNPL, HNRNPM, HNRNPR, HNRNPU, HP1BP3, HPRT1, HRNR, HSD17B10, HSD17B4, HSDL2, HSP90AA1, HSP90AA2P, HSP90AB1, HSP90B1, HSPA1B, HSPA1L, HSPA4, HSPA5, HSPA6,
HSPA7, HSPA8, HSPA9, HSPD1, HSPE1, HSPH1, IARS1, IGF2BP1, IGF2BP2, IGF2BP3, ILF2, ILF3, IPO5, KBTBD6, KCNH2, KEAP1, KHSRP, KRT1, KRT10, KRT13, KRT14, KRT16, KRT2, KRT24, KRT31,
KRT33B, KRT36, KRT5, KRT6C, KRT71, KRT75, KRT8, KRT85, KRT9, KYAT3, LARP1, LGALS3BP, LGMN, LLGL1, LSM2, LYAR, MAT2B, MATR3, MCM3, MDH2, MIF, MOG, MOV10, MPP2, MSH6,
MTHFD1, MTREX, MYBBP1A, MYCBP, NAP1L1, NCOA7, NEDD4, NEK9, NIP7, NIPSNAP1, NIPSNAP2, NKRF, NMD3, NOP2, NPEPPS, NPM1, NSMAF, NUCLEOLIN, NUDT1, NUDT16L1, NUDT21, NUP210, NUP88, NXF1, OAT,
ONECUT1, OTUD4, P4HB, PABPC1, PABPC4, PCBD1, PCBP1, PCBP2, PDHB, PDIA6, PDXK, PFN1, PGD, PHB2, PKM, PLOD1, PLRG1, POFUT2, POLR1A, PPA1, PPIA, PPP1CC, PPP2CA, PPP2R1A, PPP2R2B,
PRDX1, PRDX2, PRDX3, PRDX4, PRH2, PRKAA1, PRKAG1, PRKCI, PRKCZ, PRKDC, PRPF19, PRPF6, PSMB1, PSMC4, PSME3, PTBP1, PUF60, PWP1, PYCR2, RAB3GAP2, RACK1, RANBP6, RBBP4, RBM14, RBM28,
RBM39, RBMX, RBMXL2, RC3H1, RC3H2, RCBTB1, RCN2, RFC5, RNMT, RO60, RPF2, RPL10, RPL10A, RPL10L, RPL11, RPL12, RPL13, RPL14, RPL15, RPL18, RPL18A, RPL19, RPL21, RPL22, RPL23,
RPL23A, RPL24, RPL26L1, RPL27, RPL28, RPL3, RPL30, RPL31, RPL36, RPL37A, RPL4, RPL5, RPL6, RPL7A, RPL7L1, RPL8, RPLP0, RPLP1, RPLP2, RPS10, RPS13, RPS14, RPS15A, RPS16, RPS17,
RPS18, RPS2, RPS20, RPS23, RPS24, RPS25, RPS3, RPS4X, RPS5, RPS6, RPS7, RPS8, RPS9, RRP1, RRS1, RSL1D1, RTCB, SDHA, SDHB, SEC23A, SEC23B, SEC24A, SEC24B, SEC24C, SERBP1,
SF3B1, SF3B3, SFPQ, SLC1A5, SLC25A3, SLC25A5, SLC25A6, SLK, SMARCB1, SNRNP200, SNRNP70, SNRPA, SNRPB, SNRPC, SNRPD1, SNRPD2, SNRPD3, SNRPE, SNRPG, SPTAN1, SQSTM1, SRRM2, SRSF1, SRSF10, SRSF3,
SRSF5, SRSF7, SSB, SSBP1, SSR4, STBD1, STOML2, SYNCRIP, TAF1, TAF15, TBC1D15, TCP1, TEFM, TERT, TEX10, TFG, THOC6, TIA1, TIAL1, TIMM50, TMEM160, TNRC6B, TOP1, TPI1, TRA2A,
TRAP1, TSR1, TSR2, TUBA1A, TUBA1C, TUBA4A, TUBB, TUBB1, TUBB2A, TUBB4B, TUFM, TXN, U2AF1, U2AF2, U2SURP, UBA52, UBC, UNC80, UPF1, VIM, WBP2, WDFY3, WDR77, XRCC5, XRCC6,
XRN2, YAE1, YBX1, YBX3, YTHDC2, YTHDF2, YWHAE, YWHAQ, YWHAZ, ZC3H4, ZC3HAV1L, ZCCHC3, ZNF510, ZNF622

Gene set: GLA
galactosidase, alpha. This gene encodes a homodimeric glycoprotein that hydrolyses the terminal alpha-galactosyl moieties from glycolipids and glycoproteins. This enzyme predominantly hydrolyzes ceramide trihexoside, and it can catalyze the hydrolysis of melibiose into galactose and glucose. A variety of mutations in this gene affect the synthesis, processing, and stability of this enzyme, which causes Fabry disease, a rare lysosomal storage disorder that results from a failure to catabolize alpha-D-galactosyl glycolipid moieties. [provided by RefSeq, Jul 2008] (NCBI Entrez Gene Database, 2717)
Link: http://www.ncbi.nlm.nih.gov/gene/2717
